Organism: Mus musculus (genes given as human orthologs)
Source: Harmonizome dataset MPO Gene-Phenotype Associations
Set type: phenotype
Association: gene-phenotype associations from phenotyping studies of knockout mice
Measurement: association by various assays depending on phenotype

Genes (45):
FOXO3, LAMA2, CHST8, INHBA, ESR1, TAF4B, GHR, PRLR, FSHR, INHA, DRD2, PSEN1, GABBR1, PCYT1B, KIT, PTDSS2, SIX5, PGR, CDKN2D, VDR, NPC1, LHCGR, GPR3, PTGS2, CYP19A1,
DHH, XPA, LHX9, BGLAP, PLK4, AFP, BCL2L2, NOS2, NOS1, MRC1, GDF9, FSHB, UTP14C, ADRA1B, INHBB, GNRH1, AR, ESR2, ADRM1, FANCL

Gene list: increased circulating gonadotropin level
greater than the normal blood concentration of the peptide hormones that stimulate gonadal functions such as gametogenesis and sex steroid hormone production in the ovary and the testis (Mammalian Phenotype Ontology, MP_0003362)
Link: http://www.informatics.jax.org/searches/Phat.cgi?id=MP:0003362
